# anatomical line

Organism: Danio rerio
Source: FishEnrichr library Anatomy GeneRIF Predicted zscore
Set type: genes predicted for the term from their co-expression with genes already linked to it

Genes (55):
- alcamb (activated leukocyte cell adhesion molecule b)
- ascl1a (achaete-scute family bHLH transcription factor 1a)
- ascl1b (achaete-scute family bHLH transcription factor 1b)
- boc (BOC cell adhesion associated, oncogene regulated)
- cdh2 (cadherin 2, type 1, N-cadherin (neuronal))
- cdon (cell adhesion associated, oncogene regulated)
- cdx4 (caudal type homeobox 4)
- col4a6 (collagen, type IV, alpha 6)
- crabp2a (cellular retinoic acid binding protein 2, a)
- cyp26c1 (cytochrome P450 family 26 subfamily C member 1)
- dbx1b (developing brain homeobox 1b)
- dla (deltaA)
- dld (deltaD)
- dmbx1a (diencephalon/mesencephalon homeobox 1a)
- epha4a (eph receptor A4a)
- frem1b (Fras1 related extracellular matrix 1b)
- gli1 (GLI family zinc finger 1)
- gli2a (GLI family zinc finger 2a)
- gli2b (GLI family zinc finger 2b)
- gpc4 (glypican 4)
- greb1 (growth regulating estrogen receptor binding 1)
- her12 (hairy-related 12)
- her8a (hairy-related 8a)
- hoxb1a (homeobox B1a)
- hoxd4a (homeobox D4a)
- isl2a (ISL LIM homeobox 2a)
- lama1 (laminin subunit alpha 1)
- lamb1a (laminin subunit beta 1a)
- meox1 (mesenchyme homeobox 1)
- neurog1 (neurogenin 1)
- notch3 (notch receptor 3)
- nr2e1 (nuclear receptor subfamily 2, group E, member 1)
- nr2f1a (nuclear receptor subfamily 2, group F, member 1a)
- nrarpa (NOTCH regulated ankyrin repeat protein a)
- olig4 (oligodendrocyte transcription factor 4)
- pcdh18b (protocadherin 18b)
- pitx3 (paired-like homeodomain 3)
- pou3f2b (POU class 3 homeobox 2b)
- prdm12b (PR domain containing 12b)
- ptch2 (patched 2)
- rax (retina and anterior neural fold homeobox)
- sae1 (SUMO1 activating enzyme subunit 1)
- sec31a (SEC31 homolog A, COPII coat complex component)
- selenon (selenoprotein N)
- six3b (SIX homeobox 3b)
- smarca4a (SWI/SNF related BAF chromatin remodeling complex subunit ATPase 4a)
- smo (smoothened, frizzled class receptor)
- sox11a (SRY-box transcription factor 11a)
- sox2 (SRY-box transcription factor 2)
- tfap2a (transcription factor AP-2 alpha)
- vangl2 (VANGL planar cell polarity protein 2)
- wls (Wnt ligand secretion mediator)
- wnt5b (wingless-type MMTV integration site family, member 5b)
- yap1 (Yes1 associated transcriptional regulator)
- znf503 (zinc finger protein 503)
